GO Biological Process GeneRIF
Organism: Caenorhabditis elegans
Source: WormEnrichr
Each entry lists genes linked to the term through PubMed papers that mention both.

## response to gamma radiation (GO:0010332)
Genes: atm-1, parg-1, wrn-1, ztf-8, cpr-4, hsr-9

## response to nematicide (GO:0093002)
Genes: feh-1, crh-1, cpi-2, cpi-1, pde-4

## response to superoxide (GO:0000303)
Genes: hif-1, daf-16, isp-1, sod-2, sod-3, eya-1, ndx-1, prdx-3

## retrograde transport, endosome to Golgi (GO:0042147)
Genes: chc-1, bar-1, clic-1, vps-51, bec-1, rab-6.2, rme-8

## ribosome assembly (GO:0042255)
Genes: cep-1, msp-51, eif-6, gld-1, wdr-46, skn-1

## sensory neuron migration (GO:1904937)
Genes: ham-1, pkc-2, mig-5, unc-6, srb-13, tbx-2, egl-5, skn-1

## sensory organ morphogenesis (GO:0090596)
Genes: vab-3, alr-1, snx-1, lit-1, unc-3, daf-6

## sensory perception of bitter taste (GO:0050913)
Genes: gpa-3, osm-9, qui-1, ocr-2, odr-3

## sensory perception of taste (GO:0050909)
Genes: ptb-1, daf-2, age-1, lite-1, tmc-1, vdac-1, gur-3

## sensory processing (GO:0050893)
Genes: ceh-28, ntc-1, glb-5, ntr-1, dop-4, mec-12

## sphingomyelin biosynthetic process (GO:0006686)
Genes: daf-2, cpl-1, age-1, asm-3, ccz-1, hyl-2

## sphingomyelin metabolic process (GO:0006684)
Genes: daf-2, cpl-1, age-1, asm-3, ccz-1, hyl-2

## synaptic transmission, glutamatergic (GO:0035249)
Genes: cmk-1, uba-5, aak-2, sol-1, sol-2, glr-1, glr-2, ufm-1

## synaptic vesicle cycle (GO:0099504)
Genes: unc-64, unc-116, snt-1, unc-13, unc-57, eri-1, rab-3

## synaptonemal complex organization (GO:0070193)
Genes: syp-1, syp-3, syp-2, spd-3, htp-1, him-8, syp-4

## tRNA modification (GO:0006400)
Genes: mttu-1, lin-1, eftu-2, mtcu-2, mtcu-1, rtcb-1

## telomere maintenance (GO:0000723)
Genes: cku-70, tank-1, wrn-1, sun-1, pot-1, sir-2.1, pot-2, dog-1

## transcription from RNA polymerase II promoter (GO:0006366)
Genes: zfp-1, htz-1, tlf-1, lin-4, hsp-16.2, taf-1, dot-1.1

## transition metal ion homeostasis (GO:0055076)
Genes: gtl-1, smf-2, smf-1, ttm-1, apl-1, cdf-2, gem-4

## transition metal ion transport (GO:0000041)
Genes: smf-2, smf-1, ttm-1, cdf-2, mcu-1

## translational elongation (GO:0006414)
Genes: efk-1, ina-1, erm-1, parp-1, gld-1, fic-1, pigv-1, cpna-1

## ubiquitin-dependent protein catabolic process (GO:0006511)
Genes: cdc-48.1, cul-3, cdc-48.2, mei-1, ubxn-3, figl-1, mel-26

## vacuolar acidification (GO:0007035)
Genes: daf-16, vps-50, vha-8, vha-6, vha-20, vha-11

## vesicle docking (GO:0048278)
Genes: unc-64, unc-31, vps-33.1, vps-33.2, unc-13, syx-3, unc-18

## vesicle organization (GO:0016050)
Genes: rabx-5, flp-11, ccm-3, ptrn-1, nlp-7, rab-3, rab-5, aex-3

## zymogen activation (GO:0031638)
Genes: npp-14, ced-3, ced-4, sbt-1, csp-2

